Organism: Homo sapiens
Source: Enrichr library DisGeNET
Set type: genes associated with a disease
Resource: https://www.disgenet.org

Genes (103):
- ACE (angiotensin I converting enzyme)
- ADH1B (alcohol dehydrogenase 1B (class I), beta polypeptide)
- AGPAT2 (1-acylglycerol-3-phosphate O-acyltransferase 2)
- AGT (angiotensinogen)
- AIM2 (absent in melanoma 2)
- ALDH2 (aldehyde dehydrogenase 2 family member)
- APOE (apolipoprotein E)
- BCL2 (BCL2 apoptosis regulator)
- BCL3 (BCL3 transcription coactivator)
- BIRC5 (baculoviral IAP repeat containing 5)
- BSCL2 (BSCL2 lipid droplet biogenesis associated, seipin)
- CARD9 (caspase recruitment domain family member 9)
- CAT (catalase)
- CCL2 (C-C motif chemokine ligand 2)
- CD14 (CD14 molecule)
- CFTR (CF transmembrane conductance regulator)
- CPB1 (carboxypeptidase B1)
- CTSB (cathepsin B)
- CX3CL1 (C-X3-C motif chemokine ligand 1)
- CXCL8 (C-X-C motif chemokine ligand 8)
- DECR1 (2,4-dienoyl-CoA reductase 1)
- EDN1 (endothelin 1)
- EGF (epidermal growth factor)
- ERBB2 (erb-b2 receptor tyrosine kinase 2)
- F5 (coagulation factor V)
- FCGR3A (Fc gamma receptor IIIa)
- FCGR3B (Fc gamma receptor IIIb)
- FGFR1 (fibroblast growth factor receptor 1)
- FUT2 (fucosyltransferase 2 (H blood group))
- GAL (galanin and GMAP prepropeptide)
- GALR2 (galanin receptor 2)
- GALR3 (galanin receptor 3)
- GPIHBP1 (glycosylphosphatidylinositol anchored high density lipoprotein binding protein 1)
- GSTM1 (glutathione S-transferase mu 1)
- GSTT1 (glutathione S-transferase theta 1)
- HMOX1 (heme oxygenase 1)
- HSPA1A (heat shock protein family A (Hsp70) member 1A)
- HSPA1B (heat shock protein family A (Hsp70) member 1B)
- HSPA2 (heat shock protein family A (Hsp70) member 2)
- ICAM1 (intercellular adhesion molecule 1)
- IL10 (interleukin 10)
- IL1A (interleukin 1 alpha)
- IL1B (interleukin 1 beta)
- IL1RN (interleukin 1 receptor antagonist)
- IL33 (interleukin 33)
- IL6 (interleukin 6)
- JAK2 (Janus kinase 2)
- KIT (KIT proto-oncogene, receptor tyrosine kinase)
- KMO (kynurenine 3-monooxygenase)
- LMF1 (lipase maturation factor 1)
- LMNA (lamin A/C)
- LTA (lymphotoxin alpha)
- MAGI2 (membrane associated guanylate kinase, WW and PDZ domain containing 2)
- MBL2 (mannose binding lectin 2)
- MBL3P (mannose-binding lectin family member 3, pseudogene)
- MEFV (MEFV innate immunity regulator, pyrin)
- MIR216A (microRNA 216a)
- MIR375 (microRNA 375)
- MPO (myeloperoxidase)
- MPRIP (myosin phosphatase Rho interacting protein)
- MTHFR (methylenetetrahydrofolate reductase)
- MTNR1B (melatonin receptor 1B)
- MYO9B (myosin IXB)
- NFKB1 (nuclear factor kappa B subunit 1)
- NFKBIA (NFKB inhibitor alpha)
- NR1H4 (nuclear receptor subfamily 1 group H member 4)
- NSMCE2 (NSE2 SUMO ligase component of SMC5/6 complex)
- OR10A4 (olfactory receptor family 10 subfamily A member 4)
- P2RX7 (purinergic receptor P2X 7)
- PARD3 (par-3 family cell polarity regulator)
- PLA2G2A (phospholipase A2 group IIA)
- PLA2G7 (phospholipase A2 group VII)
- PRH2 (proline rich protein HaeIII subfamily 2)
- PROCR (protein C receptor)
- PRSS1 (serine protease 1)
- PRSS3 (serine protease 3)
- PTGS2 (prostaglandin-endoperoxide synthase 2)
- PTHLH (parathyroid hormone like hormone)
- PTPRC (protein tyrosine phosphatase receptor type C)
- RAC1 (Rac family small GTPase 1)
- REG3A (regenerating family member 3 alpha)
- REN (renin)
- RIPK3 (receptor interacting serine/threonine kinase 3)
- S100A9 (S100 calcium binding protein A9)
- SERPINA1 (serpin family A member 1)
- SERPINE1 (serpin family E member 1)
- SMAD7 (SMAD family member 7)
- SNAP25 (synaptosome associated protein 25)
- SPINK1 (serine peptidase inhibitor Kazal type 1)
- STAT3 (signal transducer and activator of transcription 3)
- TAC1 (tachykinin precursor 1)
- TGFB1 (transforming growth factor beta 1)
- TIGAR (TP53 induced glycolysis regulatory phosphatase)
- TLR2 (toll like receptor 2)
- TLR4 (toll like receptor 4)
- TLR6 (toll like receptor 6)
- TLR9 (toll like receptor 9)
- TNF (tumor necrosis factor)
- TNFAIP3 (TNF alpha induced protein 3)
- TP53INP1 (tumor protein p53 inducible nuclear protein 1)
- TREM1 (triggering receptor expressed on myeloid cells 1)
- TYMS (thymidylate synthetase)
- VMP1 (vacuole membrane protein 1)

Set: Acute pancreatitis
